# SHOX (SHOX homeobox)

Organism: Homo sapiens
Source: TFLink, small- and large-scale evidence

Targets (3):
- FGFR3 (fibroblast growth factor receptor 3)
- ACAN (aggrecan)
- NPPB (natriuretic peptide B)
